Glycogenosis, Type IB
Homo sapiens, PathWhiz, Enrichment Map gene sets

Identifier: PW122117

Genes (18):
ALDOA ENO1 FBP1 G6PC1 GALM GAPDH GPI HK2 MDH2 MPC1 PANK4 PCK1 PGAM1 PGAM2 PGM1 SLC25A11 SLC2A2 TPI1
